excessive tearing
Homo sapiens, Rat Genome Database disease ontology annotations

Identifier: DOID:13757
Synonyms: epiphora; excessive tear production; watering eye
Parent terms: is a lacrimal apparatus disease
Evidence codes: IAGP association of genotype and phenotype

Genes annotated directly (4):
- DKC1 (dyskerin pseudouridine synthase 1): IAGP from ClinVar
- CYP1B1 (cytochrome P450 family 1 subfamily B member 1): IAGP from ClinVar PMID:17164573
- PTPRQ (protein tyrosine phosphatase receptor type Q): IAGP from ClinVar
- FREM2 (FRAS1 related extracellular matrix 2): IAGP from ClinVar PMID:25741868
